ZNF76 (zinc finger protein 76)
Homo sapiens, ChEA3 tissue library, osteoblast

Content: genes co-expressed with the factor in samples of this tissue

Co-expressed genes (300):
DPH7, SH3GLB2, PIGQ, POLL, WDR59, PARP10, GATD1, SCRN2, GGA1, SNRNP70, TRMT2A, TJAP1, DHX58, AKAP8L, CDK10, SHFL, PIDD1, ATG4B, VARS2, KLC4, PHF1, INTS11, SGSM3, RECQL5, NICN1,
PGS1, EPS8L2, QTRT1, PCED1A, TCEA2, PARP9, SELENOO, TOP3B, CHKB, WASH6P, BCL2L1, GALT, TMUB2, SLC25A34, RCCD1, INO80B, BRAT1, CLASRP, CDK5RAP3, HDAC10, SMTNL1, SKIC2, DMAP1, ZNF316, ZFTRAF1,
UBA7, ABCD4, AAAS, IL22RA1, HDHD3, SH2B1, KAT2A, IKBKB, CCDC24, UBXN11, MRNIP, TRPV1, PNKP, IP6K2, ZNF444, UNC13D, SMARCC2, RGL2, ANAPC2, NADSYN1, NIT1, ACBD4, SCRIB, SLC25A28, NSUN5P2,
TSC2, CD82, WBP1, TEPSIN, MOV10, ING5, ANKRD13D, OGFOD2, PML, ZNF219, METTL17, PYROXD2, SHROOM1, EHMT2, UCKL1, CYBC1, DHRS1, ATG16L2, SDR39U1, LOC440461, RP11-574K11.31, MIB2, BTN3A2, IRF7, BTN3A1,
ELMOD3, POLR3E, PICK1, FCSK, FBXO44, ABHD17A, PSORS1C1, PDK2, KLHDC4, COPS7B, ABTB1, ZFYVE19, SCARF1, APBA3, DNASE1L2, SNX1, CITED4, DPH1, STK11IP, TYSND1, TP53I13, NEURL4, KMT5C, DUS1L, WASH3P,
MAP4K2, CALCOCO1, CYTH2, PRDM8, BTN3A3, ARRDC1, UBE2L6, PNPLA2, FAM193B, ADAM8, ABHD8, SRSF5, LGALS3BP, FAM229A, NLRC5, RNF123, GSDMD, PPP1R16A, PRKD2, TRIM69, D2HGDH, TYK2, AP1G2, THTPA, NPEPL1,
PBX2, FUZ, MAMDC4, PHLDB3, RFNG, ECHDC2, BRD8, PI4KAP2, CPSF4, TMEM259, FBF1, SUPT5H, JADE2, REC8, SMPD3, PLCD3, PPOX, USP21, PABPN1, ARIH2, UQCRFS1P1, MST1, PTOV1, FN3K, LY6E,
RING1, JMJD7-PLA2G4B, CTC-260F20.3, PLIN4, ZBTB48, EXOC3, IFIH1, GMPR2, PTDSS2, CCS, ABLIM2, CXXC1, DNASE1, FAM131A, SPSB3, TOP3BP1, L3MBTL1, CEL, CC2D1A, MICALL2, DELE1, SLC33A2, TUBGCP6, IFI6, VPS11,
CLCN7, PFKM, MAEA, TRABD, ATG2A, SGSM2, COASY, MAN2C1, OBSL1, CDAN1, H1-10, GMPR, STAG3L3, SLC4A11, HEXD, SAMHD1, HLA-A, DLG4, HLA-B, TMEM198B, IRF9, DTX3L, ACP6, MTA1, NEIL1,
PRICKLE4, USP19, PCSK4, ADAT3, EIF4BP7, HDAC6, GPR108, WASH2P, MX2, NECAB3, DXO, ZNF580, ETNK2, AUP1, ARHGAP27, MAP3K12, HLA-C, IVD, RFX5, HMG20B, DTX3, RRP7BP, CASP1, TRAF7, NSUN5P1,
ALKBH6, PAQR6, FADS3, RBCK1, DDX55, FBRSL1, CCDC159, CIAO3, DYRK1B, OXA1L, RHOF, TEN1-CDK3, RAB24, HEMK1, MED25, MUTYH, NAT9, TAF1C, CMTR1, EXD3, MEN1, TNFRSF14, HERC6, SLX1A, RP11-80H5.5,
CLMN, SYNGR2, LCAT, AP000347.2, HSF1, C8orf82, DMWD, PRKRIP1, CCDC9B, E2F4, DHX35, NDOR1, GBA2, ARHGEF25, E4F1, LETMD1, TAFAZZIN, TAP1, PLK3, ACAD10, EIF3F, NFKB2, AMDHD2, RHBDF1, YJEFN3
